BACH2 (BACH transcriptional regulator 2)
Homo sapiens, ChEA3 tissue library, other lower GI

Content: genes co-expressed with the factor in samples of this tissue

Co-expressed genes (300):
ACVR2A ZNF322 RP11-1023L17.1 TTBK2 ASXL3 CNTN4 GPR63 MTURN ARHGAP42 PRKG1 NAB1 CSNK1A1 ZNF154 ZNF518A SMURF2 COL19A1 ZNF256 LRRC7 RNF2 ZRANB1 CREB1 SCG3 ZFP90 DGKG STXBP5
OBI1 RP5-1021I20.4 ZNF267 EPB41L5 MEF2C CACNB2 CC2D2B SLC9A9 TAOK1 GNG2 RAB27B EIF2AK3 CLVS2 TMEM200C ROCK1 GUSBP1 RCAN3 ANKRD6 NUDT3 ALG10 TSC22D2 GNRHR ZNF845 SMAD1 TTN
HAPSTR1 CCSAP IFT70A GPATCH2L CASP8AP2 C3orf38 P2RY1 SMG1P6 ZNF761 CECR7 CTD-2331H12.8 CHL1 WDR89 UHRF2 RP11-815J4.6 GNB4 ZNF28 ZNF883 PLGLB1 WRN SCN3A IRAG2 ZNF550 XX-CR54.1 VDAC1P8
HHIP RSU1P3 HDX ADAM20 LRRC8B ZNF805 SNX18P3 ANKEF1 MCTP2 ARK2N H2BC21 RP11-9J18.1 METTL15 ZNF23 RP11-266K4.1 PPP2R2B RBM12B STX6 ARHGAP11B DONSON ZNF718 IFT70B TTC6 DMXL2 RNF217
TMF1 RP11-484L7.1 CSNK1G1 OR2C3 ZNF536 WEE2 FRMD5 BMS1P17 ZNF512 ZNF608 TAF1 RP11-726G1.1 NUTM2D RP11-18B3.2 ALG1L2 MRPS31P4 LRIG2 SLC30A5 ATP10D BEND3 KLRA1P DISC1 BCLAF3 TAC4 CTD-2083E4.5
STAT4 MTHFD1P1 FBXL13 ZNF549 CARINH PARG PIP4P2 ZKSCAN2 DNM1P51 RMDN2 OVOS2P ZNF808 PGGT1B LCORL SMG1P2 CXXC4 CERS6 HLA-L BAALC ZNF211 ZC3H12B AC002429.5 BEND3P1 CTD-2116N17.1 STXBP4
HYCC2 SEC22B MORC3 LCOR PEX1 ZNF548 ZNF462 ZNF140 MRPS31P5 CDH9 CH17-472G23.4 SCAMP1 ZNF649 PHB1P12 FBXW11 ZNF410 FAM184A HDAC9 EIF2S3 ZFY RPL23AP17 SEPTIN14P19 TMC3 FAM91A1 ZNF417
POLR1HASP NPM1P37 KIAA1549L TET1 USP31 LRRC37A17P CHSY3 GOLM2 ORC3 PARP8 NBPF3 SNRK SLC8A1 DPY19L4 CSNK2A1 ANKRD20A19P RP11-504P24.3 DET1 RP5-1173I20.1 GXYLT1P4 MOSMO RP11-641C17.3 THUMPD3 RP11-777B9.5 LL22NC03-80A10.6
AC007875.2 IGSF5 UVRAG SUGT1 DENND6A ARIH1 CCDC88A RPL23AP81 RIC1 TAS2R12P LHX4 ERCC8 RP11-308D16.2 UHRF2P1 NOL10 AC092835.2 LRRC37A6P RRN3 BMS1P22 YTHDF3 RP11-611O2.3 ZNF101P2 ANKRD18DP RAB40A KHDRBS2
INO80D ZNF614 FGF14 SRGAP2 RIMS1 CR848007.2 DPY19L2P2 ADCY10P1 UBE3A PARGP1 CTTNBP2NL ITPRIPL2 MGAT2 CSNK1A1P1 GABPB1 HMGN2P30 NBPF1 RPL23AP33 RLF TUBGCP3 EHBP1 ZNF141 RXYLT1 CTC-527H23.1 EPB41L4A
GAN OR10AB1P ANKRD18EP RP11-496H1.1 AC007677.2 LRRC37BP1 RP11-206L10.8 ZNF229 MOB1A RP1-131F15.2 DYRK2 SETMAR NBEA ADGRL3 RPL30P2 AF131215.1 SIAH1 AC009120.3 FAM90A2P RP11-295P9.13 LINC03124 AC007326.1 RP1-152L7.5 TEX21P DIP2C-AS1
RP11-275F13.3 ENPP7P10 AASDHPPT GANC MTERF1 SNX18P9 DIAPH2 FAM220A SBF2 ZNF415 ZNF484 RBMS3 FOXN3 SUGT1P3 H2BC14 STOX2 TOX RP4-533D7.3 COCH FAR2 KRT18P31 BMS1P1 GPN1 CEP164P1 PTPRK
